lactoylglutathione lyase activity
Canis lupus familiaris, Gene Ontology annotations

Catalysis of the reaction: (R)-S-lactoylglutathione = glutathione + methylglyoxal.

Identifier: GO:0004462
Parent terms: is a carbon-sulfur lyase activity
Aspect: molecular function
Evidence codes: IEA electronic annotation

Genes annotated directly (1):
- GLO1 (glyoxalase I): enables, IEA
